Organism: Mus musculus
Source: Alliance of Genome Resources disease annotations
Evidence codes: IEA electronic annotation

Associated genes (11):
- Cdkn1a (cyclin dependent kinase inhibitor 1A): marker via orthology, IEA based on CDKN1A (Hsa)
- Ereg (epiregulin): marker via orthology, IEA based on EREG (Hsa)
- Hgf (hepatocyte growth factor): marker via orthology, IEA based on HGF (Hsa)
- Il1a (interleukin 1 alpha): marker via orthology, IEA based on IL1A (Hsa)
- Il1b (interleukin 1 beta): marker via orthology, IEA based on IL1B (Hsa)
- Mmp2 (matrix metallopeptidase 2): marker via orthology, IEA based on MMP2 (Hsa)
- Mmp9 (matrix metallopeptidase 9): marker via orthology, IEA based on MMP9 (Hsa)
- Stat4 (signal transducer and activator of transcription 4): marker via orthology, IEA based on STAT4 (Hsa)
- Tlr2 (toll-like receptor 2): marker via orthology, IEA based on TLR2 (Hsa)
- Tlr4 (toll-like receptor 4): marker via orthology, IEA based on TLR4 (Hsa)
- Vegfa (vascular endothelial growth factor A): marker via orthology, IEA based on VEGFA (Hsa)

Further genes annotated to more specific terms (11):
- Mmp1b (matrix metallopeptidase 1b (interstitial collagenase))
- Tnf (tumor necrosis factor)
- Il1r1 (interleukin 1 receptor, type I)
- Fgf2 (fibroblast growth factor 2)
- Mmp1a (matrix metallopeptidase 1a (interstitial collagenase))
- Hif1a (hypoxia inducible factor 1, alpha subunit)
- Il2 (interleukin 2)
- Il6 (interleukin 6)
- Icam1 (intercellular adhesion molecule 1)
- Rela (Rela proto-oncogene, NFKB subunit)
- Trp53 (transformation related protein 53)

Disease: cholesteatoma
A keratosis that is characterized by keratinizing squamous epithelium located in middle ear and/or mastoid, subepithelial connective tissue and by the progressive accumulation of keratin debris with or without surrounding inflammatory reaction.
Identifier: DOID:869
Synonyms: cholesteatomas
Parent terms: is a keratosis
Child terms with annotated genes: cholesteatoma of middle ear (18)
